Organism: Homo sapiens
Source: miEAA, miRPathDB GO Biological process mature

microRNAs (4):
- hsa-miR-206
- hsa-miR-433-5p
- hsa-miR-96-5p
- hsa-miR-33b-5p

microRNA set: response to hepatocyte growth factor
